microRNA set: miR-127 in mesendoderm differentiation
Species: Mus musculus
Database: miEAA, miRPathDB WikiPathways mature

microRNAs (5):
- mmu-miR-140-3p
- mmu-miR-146b-5p
- mmu-miR-18a-5p
- mmu-miR-18b-5p
- mmu-miR-497b
